# Acute erythroleukemia - M6b subtype

Organism: Homo sapiens
Source: DisGeNET, all sources
Class: Disease or Syndrome

Score 0.3 or more (8):
- FLT3 (fms related receptor tyrosine kinase 3)
- HOXB9 (homeobox B9)
- KMT2A (lysine methyltransferase 2A)
- NPM1 (nucleophosmin 1)
- NUP98 (nucleoporin 98 and 96 precursor)
- RB1 (RB transcriptional corepressor 1)
- TP53 (tumor protein p53)
- DDX41 (DEAD-box helicase 41)

UMLS: C2930977
